# absent ceratohyal

Organism: Xenopus laevis
Source: Xenbase phenotype annotations

Absence of ceratohyal.

Genes whose perturbation gives this phenotype (4):
- bmpr1b.L (bone morphogenetic protein receptor type 1B L homeolog): morpholino injection PMID:26780949
- bmpr1b.S (bone morphogenetic protein receptor type 1B S homeolog): morpholino injection PMID:26780949
- sf3b4.L (splicing factor 3b subunit 4 L homeolog): morpholino injection PMID:26874011
- sf3b4.S (splicing factor 3b subunit 4 S homeolog): morpholino injection PMID:26874011

Identifier: XPO:0103236
Synonyms: missing ceratohyal
